# G2 Phase

Organism: Rattus norvegicus
Source: Reactome, Enrichment Map gene sets
Note: members projected from human orthologs

Genes (5):
- E2f1 (E2F transcription factor 1)
- Cdk2 (cyclin dependent kinase 2)
- E2f3 (E2F transcription factor 3)
- Ccna2 (cyclin A2)
- Ccna1 (cyclin A1)

Identifier: R-RNO-68911.1
